Organism: Mus musculus
Source: miEAA, GO Annotations indirect mature

microRNAs (6):
mmu-miR-200a-3p, mmu-miR-141-3p, mmu-miR-425-5p, mmu-miR-15a-5p, mmu-miR-181a-5p, mmu-miR-190a-5p

microRNA set: extrinsic component of synaptic membrane (GO:0099243)
